Organism: Macaca mulatta
Source: Gene Ontology annotations
Aspect: biological process
Evidence codes: IBA biological aspect of ancestor; IEA electronic annotation

Genes annotated directly (3):
- RNASEH2C (ribonuclease H2 subunit C): involved in, IEA; IBA
- RNASEH2B (ribonuclease H2 subunit B): involved in, IBA
- DBR1 (debranching RNA lariats 1): involved in, IBA

Genes annotated directly: involved in, IEA (23):
- DIS3 (DIS3 homolog, exosome endoribonuclease and 3'-5' exoribonuclease)
- DIS3L (DIS3 like exosome 3'-5' exoribonuclease)
- ERN1 (endoplasmic reticulum to nucleus signaling 1)
- ERN2 (endoplasmic reticulum to nucleus signaling 2)
- EXOSC10 (exosome component 10)
- EXOSC2 (exosome component 2)
- EXOSC3 (exosome component 3)
- EXOSC4 (exosome component 4)
- EXOSC5 (exosome component 5)
- EXOSC6 (exosome component 6)
- EXOSC7 (exosome component 7)
- EXOSC8 (exosome component 8)
- EXOSC9 (exosome component 9)
- NCBP1 (nuclear cap binding protein subunit 1)
- PARN (poly(A)-specific ribonuclease)
- PNPT1 (polyribonucleotide nucleotidyltransferase 1)
- RNASEH2A (ribonuclease H2 subunit A)
- SIDT2 (SID1 transmembrane family member 2)
- SKIC2 (SKI2 subunit of superkiller complex)
- SKIC3 (SKI3 subunit of superkiller complex)
- SUPV3L1 (Suv3 like RNA helicase)
- TENT4A (terminal nucleotidyltransferase 4A)
- XRN2 (5'-3' exoribonuclease 2)

Genes annotated directly: involved in, IBA; IEA (4):
- RNASET2 (ribonuclease T2)
- H9H3U9
- ISG20 (interferon stimulated exonuclease gene 20)
- MTREX (Mtr4 exosome RNA helicase)

Further genes annotated to more specific terms (142):
ZPR1 INTS11 LOC720054 A0A5F7ZBM1 TENT2 EDC4 UPF2 SLC25A16 MYEF2 PNLDC1 LSM1 SLFN12L NUDT16 ANGEL2 RIOK3 CNOT2 INTS9 INTS13 CSDE1 INTS7 TESK1 SAMD4B CNOT8 SLFN14 TUT4
TUT1 INTS2 INTS10 ZC3H4 SND1 ZC3H12A PAN3 RBX1 DCP2 ATM ARMC5 NCBP2 A0A5F8A835 AGO1 HBS1L CNOT3 SMG8 FEN1 BICC1 PDE6C C1QBP INTS6 XRN1 ANGEL1 PABPN1L
UPF1 PPP2R1A DHX34 PATL2 ZFP36 NBAS PNRC2 ZFP36L2 ZCCHC7 SLFN5 ELOC CNOT6 SWT1 PATL1 NANOS2 PYM1 INTS8 GTPBP1 YTHDF2 N4BP2 POP1 HNRNPM SMG9 TENT4B SMG1
CNOT7 RBM8A INTS3 CNOT9 EIF3E ZFP36L1 ELOB ERH RNF10 LOC698724 TUT7 SKIC8 RC3H1 PAN2 CNOT1 SMG7 NOCT EXOSC1 MTPAP EIF4A3 LSM7 RNASEH1 PNRC1 METTL16 UPF3A
LSM4 PLCD4 INTS14 LIN28B SMG6 EDC3 INTS12 AGO3 DCPS LSM14B SMG5 DXO DDX5 NCBP2L DCP1B INTS5 AGO4 SAMD4A MAGOHB REXO2 A0A1D5R7M5 MTDH INTS1 SLFN12 RC3H2
CNOT4 WDR82 TRNT1 MAGOH SLFN11 TRIR THRAP3 INTS4 DCP1A F6RTA2 PDE12 F6XRN0 UPF3B INTS15 DIS3L2 PELO MRTO4

GO term: RNA catabolic process
The chemical reactions and pathways resulting in the breakdown of RNA, ribonucleic acid, one of the two main type of nucleic acid, consisting of a long, unbranched macromolecule formed from ribonucleotides joined in 3',5'-phosphodiester linkage.
Identifier: GO:0006401
Synonyms: RNA breakdown; RNA catabolism; RNA degradation
Parent terms: is a RNA metabolic process; is a nucleic acid catabolic process
Child terms with annotated genes: RNA fragment catabolic process (1); mitochondrial RNA catabolic process (5); mRNA catabolic process (117); miRNA catabolic process (10); rRNA catabolic process (17); snRNA catabolic process (2); sno(s)RNA catabolic process (3); tRNA decay (10); DNA replication, removal of RNA primer (3); polyadenylation-dependent RNA catabolic process (2); RNA surveillance (43); CUT catabolic process (5); lncRNA catabolic process (3); pre-mRNA catabolic process (1)
